# Abnormal circulating inorganic divalent cation concentration

Organism: Homo sapiens
Source: Human Phenotype Ontology gene annotations

An abnormality of divalent inorganic cation homeostasis.

Genes with this phenotype in their diseases (1):
- SLC30A10 (solute carrier family 30 member 10): Cirrhosis-dystonia-polycythemia-hypermanganesemia syndrome (ORPHA:309854, frequent)

Further genes annotated to more specific terms (186):
ACADVL, ADAMTS3, ADCY10, ALDOB, ALG12, ALPL, ANKH, AP1S3, AP2S1, APC2, ARVCF, ATP1A1, ATP6V1B1, BAZ1B, BCL2, BCL6, BRCA2, BSND, BTK, BTNL2, BUD23, CA2, CACNA1C, CACNA1S, CAMKMT,
CASR, CAV1, CCBE1, CCND1, CDC73, CDKN1B, CDKN1C, CDKN2B, CHD7, CLCN7, CLCNKA, CLCNKB, CLDN10, CLDN16, CLDN19, CLIP2, CNNM2, COMT, CRELD1, CSF1R, CTNS, CTR9, CYP24A1, CYP27B1, CYP2R1,
CYP3A4, DBH, DGCR2, DGCR6, DGCR8, DIS3L2, DLST, DNAJC30, DNMT3A, EGF, EIF4H, ELN, EPAS1, ESS2, FAM111A, FARSB, FAT4, FBXO22, FGF23, FH, FKBP6, FOCAD, FOXP3, FXYD2, GABRA3,
GATA3, GCM2, GEMIN4, GNA11, GNAS, GNAS-AS1, GNB2, GP1BB, GPC3, GTF2I, GTF2IRD1, GTF2IRD2, H19, HADHA, HADHB, HIRA, HLA-DQA1, HLA-DQB1, HLA-DRB1, IFT122, IGH, IL36RN, IVD, JMJD1C, KCNJ1,
KCNJ10, KCNJ18, KDM6B, KIF1B, KL, LDHA, LIMK1, LPIN1, MARK2, MAX, MDH2, MEN1, METTL27, MLXIPL, MT-CO1, MT-CO3, NCF1, NF1, NOTCH3, NSD1, OBSCN, ORAI1, OSTM1, PCBD1, PDGFRB,
PHEX, PIGT, PIK3C2A, PLEKHM1, PLVAP, POLRMT, POU6F2, PPM1B, PPP2R5C, PREPL, PTH, PTH1R, REST, RET, RFC2, RFX7, RMRP, RRAGD, RREB1, RYR1, SARS2, SDHA, SDHAF2, SDHB, SDHC,
SDHD, SEC24C, SLC12A1, SLC12A3, SLC25A11, SLC34A1, SLC34A2, SLC39A14, SLC39A8, SLC3A1, SLC4A1, SLC5A1, SNX10, STX16, STX1A, TBCE, TBL2, TBX1, TCIRG1, TIAM1, TMEM127, TMEM270, TNFRSF11A, TNFSF11, TRIM28,
TRIO, TRIP13, TRPM6, UBR1, UFD1, USP53, VDR, VHL, VPS37D, WT1, ZFX

Identifier: HP:0010927
Synonyms: Abnormality of divalent inorganic cation homeostasis
Parent terms: is a Abnormal circulating inorganic cation concentration
Child terms with annotated genes: Abnormal circulating calcium concentration (165); Abnormal circulating magnesium concentration (33); Abnormal circulating manganese concentration (3)
